microRNA set: acetyl-CoA biosynthetic process (GO:0006085)
Species: Homo sapiens
Database: miEAA, GO Annotations indirect mature

microRNAs (111):
- hsa-let-7a-3p
- hsa-let-7b-3p
- hsa-let-7f-1-3p
- hsa-let-7f-2-3p
- hsa-miR-10a-3p
- hsa-miR-10b-5p
- hsa-miR-1179
- hsa-miR-1185-1-3p
- hsa-miR-1185-2-3p
- hsa-miR-1204
- hsa-miR-1229-3p
- hsa-miR-125a-5p
- hsa-miR-125b-2-3p
- hsa-miR-125b-5p
- hsa-miR-1260b
- hsa-miR-1281
- hsa-miR-1297
- hsa-miR-1307-3p
- hsa-miR-132-5p
- hsa-miR-142-3p
- hsa-miR-1468-3p
- hsa-miR-149-5p
- hsa-miR-186-5p
- hsa-miR-18a-3p
- hsa-miR-191-5p
- hsa-miR-19a-3p
- hsa-miR-19b-3p
- hsa-miR-21-5p
- hsa-miR-22-3p
- hsa-miR-2276-3p
- hsa-miR-23b-3p
- hsa-miR-25-3p
- hsa-miR-26a-5p
- hsa-miR-26b-5p
- hsa-miR-3125
- hsa-miR-3157-5p
- hsa-miR-3161
- hsa-miR-3194-5p
- hsa-miR-32-5p
- hsa-miR-320b
- hsa-miR-324-3p
- hsa-miR-335-5p
- hsa-miR-34a-5p
- hsa-miR-361-5p
- hsa-miR-3664-5p
- hsa-miR-375-3p
- hsa-miR-3916
- hsa-miR-3934-5p
- hsa-miR-423-5p
- hsa-miR-4287
- hsa-miR-4292
- hsa-miR-4308
- hsa-miR-4435
- hsa-miR-4457
- hsa-miR-4465
- hsa-miR-4469
- hsa-miR-4485-5p
- hsa-miR-4496
- hsa-miR-4638-5p
- hsa-miR-4659a-3p
- hsa-miR-4659b-3p
- hsa-miR-4685-3p
- hsa-miR-4691-3p
- hsa-miR-4695-3p
- hsa-miR-4714-5p
- hsa-miR-4768-5p
- hsa-miR-4789-5p
- hsa-miR-484
- hsa-miR-513b-5p
- hsa-miR-514a-5p
- hsa-miR-548aj-5p
- hsa-miR-548aw
- hsa-miR-548c-3p
- hsa-miR-548f-5p
- hsa-miR-548g-5p
- hsa-miR-548x-5p
- hsa-miR-550b-3p
- hsa-miR-551b-5p
- hsa-miR-552-3p
- hsa-miR-5697
- hsa-miR-583
- hsa-miR-593-3p
- hsa-miR-6124
- hsa-miR-630
- hsa-miR-6504-3p
- hsa-miR-6741-3p
- hsa-miR-676-5p
- hsa-miR-6778-3p
- hsa-miR-6791-5p
- hsa-miR-6817-3p
- hsa-miR-6818-3p
- hsa-miR-6833-3p
- hsa-miR-6845-3p
- hsa-miR-6858-3p
- hsa-miR-6859-5p
- hsa-miR-6867-3p
- hsa-miR-6873-3p
- hsa-miR-6875-3p
- hsa-miR-6895-3p
- hsa-miR-7110-3p
- hsa-miR-7113-3p
- hsa-miR-7151-3p
- hsa-miR-769-3p
- hsa-miR-8063
- hsa-miR-877-3p
- hsa-miR-891b
- hsa-miR-9-5p
- hsa-miR-92a-3p
- hsa-miR-92b-3p
- hsa-miR-93-3p
- hsa-miR-98-3p
